Organism: Saccharomyces cerevisiae S288C
Source: Alliance of Genome Resources disease annotations
Evidence codes: IEA electronic annotation; IMP mutant phenotype; ISS sequence or structural similarity

Associated genes (2):
- BOS1 (Bos1p): implicated via orthology, IEA based on GOSR2 (Hsa)
- DYN1 (dynein heavy chain): implicated, IMP PMID:31364990; ISS based on DYNC1H1 (Hsa) PMID:31364990

Further genes annotated to more specific terms (10):
- CKI1 (bifunctional choline kinase/ethanolamine kinase CKI1)
- PMT4 (dolichyl-phosphate-mannose-protein mannosyltransferase)
- BET1 (Bet1p)
- PMT3 (dolichyl-phosphate-mannose-protein mannosyltransferase PMT3)
- PMT2 (dolichyl-phosphate-mannose-protein mannosyltransferase PMT2)
- PMT6 (dolichyl-phosphate-mannose-protein mannosyltransferase PMT6)
- EKI1 (bifunctional choline kinase/ethanolamine kinase EKI1)
- MNN14 (Mnn14p)
- PSA1 (mannose-1-phosphate guanylyltransferase)
- MNN4 (Mnn4p)

Disease: congenital muscular dystrophy
A muscular dystrophy that is characterized by diminished muscle tone (hypotonia), progressive muscle weakness and degeneration (atrophy), abnormally fixed joints, spinal rigidity, and delays in reaching motor milestones such as sitting or standing unassisted.
Identifier: DOID:0050557
Synonyms: CMD
Parent terms: is a physical disorder; is a muscular dystrophy
Child terms with annotated genes: Walker-Warburg syndrome (7); congenital muscular dystrophy with rapid progression (1); megaconial type congenital muscular dystrophy (2); muscular dystrophy-dystroglycanopathy (7)
